Gene set: PMC2742312-1479-7364-3-3-221-S3.PDF-62-PDK1 PDK1
Species: Homo sapiens
Database: Enrichr library Rummagene kinases
Study: PMC2742312
Set type: gene sets mined from supplementary tables of open-access papers
Resource: https://rummagene.com/

Genes (27):
- AGPS (alkylglycerone phosphate synthase)
- ATF2 (activating transcription factor 2)
- CHN1 (chimerin 1)
- DNAJC10 (DnaJ heat shock protein family (Hsp40) member C10)
- FAM171B (family with sequence similarity 171 member B)
- FRZB (frizzled related protein)
- GPR155 (G protein-coupled receptor 155)
- HOXD10 (homeobox D10)
- HOXD3 (homeobox D3)
- ITGAV (integrin subunit alpha V)
- LNPK (lunapark, ER junction formation factor)
- NCKAP1 (NCK associated protein 1)
- NFE2L2 (NFE2 like bZIP transcription factor 2)
- NUP35 (nucleoporin 35)
- OLA1 (Obg like ATPase 1)
- ORMDL1 (ORMDL sphingolipid biosynthesis regulator 1)
- OSGEPL1 (O-sialoglycoprotein endopeptidase like 1)
- PDK1 (pyruvate dehydrogenase kinase 1)
- PLEKHA3 (pleckstrin homology domain containing A3)
- RAPGEF4 (Rap guanine nucleotide exchange factor 4)
- SCRN3 (secernin 3)
- SLC40A1 (solute carrier family 40 member 1)
- SP3 (Sp3 transcription factor)
- UBE2E3 (ubiquitin conjugating enzyme E2 E3)
- WIPF1 (WAS/WASL interacting protein family member 1)
- ZC3H15 (zinc finger CCCH-type containing 15)
- ZSWIM2 (zinc finger SWIM-type containing 2)
